Organism: Xenopus laevis
Source: Alliance of Genome Resources disease annotations
Evidence codes: IEA electronic annotation

Associated genes (2):
- kdm1a.S (lysine (K)-specific demethylase 1A S homeolog): implicated via orthology, IEA based on KDM1A (Hsa)
- kdm1a.L (lysine (K)-specific demethylase 1A L homeolog): implicated via orthology, IEA based on KDM1A (Hsa)

Further genes annotated to more specific terms (3):
armc5.L, gnas.L, gnas.S

Disease: ACTH-independent macronodular adrenal hyperplasia
A primary hyperaldosteronism characterized by multiple bilateral adrenocortical nodules that cause a striking enlargement of the adrenal gland and production of an excess of cortisol.
Identifier: DOID:0111622
Synonyms: Cushing syndrome due to macronodular adrenal hyperplasia; massive macronodular adrenocortical disease; MMAD
Parent terms: is a primary hyperaldosteronism
Child terms with annotated genes: ACTH-independent macronodular adrenal hyperplasia 1 (2); ACTH-independent macronodular adrenal hyperplasia 2 (1)
